GO term: compartment pattern specification
Species: Rattus norvegicus
Database: Gene Ontology annotations
Description: The regionalization process in which embryonic segments are divided into compartments that will result in differences in cell differentiation.
Identifier: GO:0007386
Parent terms: is a anterior/posterior pattern specification
Aspect: biological process
Evidence codes: ISO sequence orthology

Genes annotated directly: acts upstream of or within, ISO (4):
Dll1 Dll3 Lfng Notch1
